Organism: Homo sapiens
Source: DGIdb

Targets (5):
- ALPP (alkaline phosphatase, placental): NCI
- CYP2D6 (cytochrome P450 family 2 subfamily D member 6 (gene/pseudogene)): NCI
- GRP (gastrin releasing peptide): NCI
- PRL (prolactin): NCI
- SLC2A4 (solute carrier family 2 member 4): NCI

Compound: BETA-ADRENERGIC ANTAGONIST
